Gene class: Antioxidant
Species: Homo sapiens
Database: Human Protein Atlas

Genes (14):
- HP (haptoglobin)
- PRDX1 (peroxiredoxin 1)
- PRDX2 (peroxiredoxin 2)
- PRDX3 (peroxiredoxin 3)
- PRDX4 (peroxiredoxin 4)
- PRDX5 (peroxiredoxin 5)
- PRDX6 (peroxiredoxin 6)
- PRXL2A (peroxiredoxin like 2A)
- S100A9 (S100 calcium binding protein A9)
- SELENOW (selenoprotein W)
- SOD1 (superoxide dismutase 1)
- SOD3 (superoxide dismutase 3)
- SRXN1 (sulfiredoxin 1)
- TP53INP1 (tumor protein p53 inducible nuclear protein 1)
